# striated muscle cell development

Organism: Sus scrofa
Source: Gene Ontology annotations
Aspect: biological process
Evidence codes: IEA electronic annotation

The process whose specific outcome is the progression of a striated muscle cell over time, from its formation to the mature structure. Striated muscle cells contain fibers that are divided by transverse bands into striations, and cardiac and skeletal muscle are types of striated muscle.

Genes annotated directly (2):
- FRMD4B (FERM domain containing 4B): involved in, IEA
- SDC1 (syndecan 1): involved in, IEA

Further genes annotated to more specific terms (63):
- ACTA1 (actin alpha 1, skeletal muscle)
- ALPK2 (alpha kinase 2)
- ALPK3 (alpha kinase 3)
- ASB2 (ankyrin repeat and SOCS box containing 2)
- BMP10 (bone morphogenetic protein 10)
- CAPN3 (calpain 3)
- CASQ1 (calsequestrin 1)
- CASQ2 (calsequestrin 2)
- CAV2 (caveolin 2)
- CFLAR (CASP8 and FADD like apoptosis regulator)
- CNTNAP1 (contactin associated protein 1)
- COL6A1 (collagen type VI alpha 1 chain)
- CSRP1 (cysteine and glycine rich protein 1)
- CSRP2 (cysteine and glycine rich protein 2)
- CSRP3 (cysteine and glycine rich protein 3)
- FLII (FLII actin remodeling protein)
- FLNC (filamin C)
- HEY2 (hes related family bHLH transcription factor with YRPW motif 2)
- ISL1 (ISL LIM homeobox 1)
- KLHL40 (kelch like family member 40)
- KLHL41 (kelch like family member 41)
- KRT19 (keratin 19)
- KRT8 (keratin 8)
- LMOD1 (leiomodin 1)
- LMOD2 (leiomodin 2)
- LRRC10 (leucine rich repeat containing 10)
- MAML1 (mastermind like transcriptional coactivator 1)
- MYBPC1 (myosin binding protein C1)
- MYBPC2 (myosin binding protein C2)
- MYBPC3 (myosin binding protein C3)
- MYBPH (myosin binding protein H)
- MYL9 (myosin light chain 9)
- MYLK3 (myosin light chain kinase 3)
- MYOD1 (myogenic differentiation 1)
- MYOM1 (myomesin 1)
- MYOM2 (myomesin 2)
- MYOM3 (myomesin 3)
- MYORG (myogenesis regulating glycosidase)
- MYOZ1 (myozenin 1)
- MYOZ3 (myozenin 3)
- MYPN (myopalladin)
- NEB (nebulin)
- NEBL (nebulette)
- NEURL2 (neuralized E3 ubiquitin protein ligase 2)
- NKX2-6 (NK2 homeobox 6)
- NRAP (nebulin related anchoring protein)
- PDGFRA (platelet derived growth factor receptor alpha)
- PDGFRB (platelet derived growth factor receptor beta)
- PGM5 (phosphoglucomutase 5)
- PPP3CB (protein phosphatase 3 catalytic subunit beta)
- PRICKLE1 (prickle planar cell polarity protein 1)
- PROX1 (prospero homeobox 1)
- RYR1 (ryanodine receptor 1)
- SELENON (selenoprotein N)
- SHOX2 (SHOX homeobox 2)
- SIX4 (SIX homeobox 4)
- TBX18 (T-box transcription factor 18)
- TBX5 (T-box transcription factor 5)
- TMOD1 (tropomodulin 1)
- TMOD2 (tropomodulin 2)
- TMOD4 (tropomodulin 4)
- TNNT1 (troponin T1, slow skeletal type)
- TNNT2 (troponin T2, cardiac type)

Identifier: GO:0055002
Parent terms: is a muscle cell development; part of striated muscle cell differentiation
Child terms with annotated genes: myotube cell development (11); myofibril assembly (42); cardiac muscle cell development (21)
